Organism: Xenopus tropicalis
Source: Gene Ontology annotations
Aspect: molecular function
Evidence codes: IBA biological aspect of ancestor

Genes annotated directly: enables, IBA (4):
- lgals9 (galectin 9)
- lgals9b (galectin 9B)
- lgals9c (lectin, galactoside-binding, soluble, 9C)
- LOC105945375

GO term: galactoside binding
Binding to a glycoside in which the sugar group is galactose.
Identifier: GO:0016936
Parent terms: is a carbohydrate derivative binding
